# positive regulation of nervous system development

Organism: Homo sapiens
Source: Harmonizome dataset GO Biological Process Annotations 2025
Set type: biological process
Association: gene-biological process associations from curated gene annotations
Measurement: association by literature curation

Any process that activates, maintains or increases the frequency, rate or extent of nervous system development, the origin and formation of nervous tissue. (Gene Ontology, GO_0051962)

Genes (52):
DLG5, EPHB3, GHRL, SLITRK6, GPER1, WNT7A, SNW1, BDNF, CX3CR1, TGM2, RGS14, GRID2, NLGN1, CLSTN2, ZNF335, OPRM1, PTPRD, SLITRK3, AMIGO3, SERPINF1, LRP2, TRIM32, EPHB2, LIG4, NUMB,
SOX11, SLITRK5, LRRC4B, EPHB1, NUMBL, NRXN1, NLGN2, KHDC3L, IL1RAPL1, SLITRK1, AMIGO1, IFNG, MMP12, NAP1L1, SLITRK4, CLSTN3, CUX2, SRPX2, RASSF10, ARMCX5-GPRASP2, NLGN3, RBM15, CLSTN1, SLITRK2, IL1RAP,
SYNDIG1, AMIGO2

Link: http://amigo.geneontology.org/amigo/term/GO:0051962
